Organism: Aspergillus nidulans FGSC A4
Source: Gene Ontology annotations
Aspect: biological process
Evidence codes: IEA electronic annotation

Genes annotated directly (1):
- ANIA_10338 (putative amino acid transporter): involved in, IEA

GO term: L-histidine transmembrane import into vacuole
The directed movement of L-histidine into the vacuole across the vacuolar membrane.
Identifier: GO:0090513
Parent terms: is a basic amino acid transmembrane import into vacuole; is a L-histidine transmembrane transport; is a L-histidine transport
